Organism: Homo sapiens
Source: miEAA, miRBase Seed family mature

microRNAs (1):
- hsa-miR-1227-5p

microRNA set: UGGGGCC
